Organism: Rattus norvegicus
Source: miEAA, GO Annotations indirect mature

microRNAs (2):
- rno-miR-350
- rno-miR-140-3p

microRNA set: protein serine/threonine kinase binding (GO:0120283)
